Organism: Danio rerio
Source: Gene Ontology annotations
Aspect: biological process
Evidence codes: IEA electronic annotation; IGI genetic interaction; IMP mutant phenotype

Genes annotated directly (27):
- acvr1l (activin A receptor, type 1 like): acts upstream of or within, IMP PMID:9334285
- adap2 (ArfGAP with dual PH domains 2): acts upstream of or within, IMP PMID:24711647
- apc (APC regulator of WNT signaling pathway): acts upstream of or within, IMP PMID:19103803
- bmpr2a (bone morphogenetic protein receptor type 2a): acts upstream of or within, IMP PMID:18222420
- camk2a (calcium/calmodulin dependent protein kinase II alpha): acts upstream of or within, IMP PMID:20630945
- camk2g1 (calcium/calmodulin dependent protein kinase II gamma 1): acts upstream of or within, IMP PMID:20630945
- cc2d1a (coiled-coil and C2 domain containing 1A): acts upstream of or within, IMP PMID:33196317
- ccdc40 (coiled-coil domain 40 molecular ruler complex subunit): acts upstream of or within, IMP PMID:9334285
- dand5 (DAN domain BMP antagonist family member 5): acts upstream of or within, IMP PMID:15084459
- dnaaf1 (dynein axonemal assembly factor 1): acts upstream of or within, IMP PMID:18784369; IMP PMID:9334285
- dnaaf11 (dynein axonemal assembly factor 11): acts upstream of or within, IMP PMID:9334285
- fn1a (fibronectin 1a): acts upstream of or within, IMP PMID:23951404
- foxj1a (forkhead box J1a): acts upstream of or within, IMP PMID:19284996 | involved in, IEA
- foxj1b (forkhead box J1b): acts upstream of or within, IMP PMID:19284996 | involved in, IEA
- foxk2a (forkhead box K2a): involved in, IEA
- foxk2b (forkhead box K2b): involved in, IEA
- gsk3ba (glycogen synthase kinase 3 beta, genome duplicate a): acts upstream of or within, IMP PMID:17683539
- myo1d (myosin 1D): involved in, IMP PMID:29769531
- nipbla (NIPBL cohesin loading factor a): acts upstream of or within, IMP PMID:22039349 | involved in, IEA
- nipblb (NIPBL cohesin loading factor b): acts upstream of or within, IGI with ZFIN:ZDB-MRPHLNO-111201-1, ZFIN:ZDB-MRPHLNO-111201-3 PMID:22039349 | involved in, IEA
- nkd1 (NKD inhibitor of WNT signaling pathway 1): acts upstream of or within, IMP PMID:20858476
- nphp3 (nephronophthisis 3): acts upstream of or within, IMP PMID:20462968
- pkd2 (polycystic kidney disease 2): acts upstream of or within, IMP PMID:9334285
- spaw (southpaw): acts upstream of or within, IMP PMID:12702646; IMP PMID:18784369
- tbx5a (T-box transcription factor 5a): acts upstream of or within, IGI with ZFIN:ZDB-MRPHLNO-060328-2, ZFIN:ZDB-MRPHLNO-130123-3 PMID:24759614; IMP PMID:24759614
- vdra (vitamin D receptor a): acts upstream of or within, IMP PMID:26797277 | involved in, IEA
- vdrb (vitamin D receptor b): acts upstream of or within, IMP PMID:26797277 | involved in, IEA

GO term: heart jogging
The morphogenetic process in which the heart cone is displaced to the left with respect to the vector of the anterior-posterior axis.
Identifier: GO:0003146
Synonyms: cardiac jogging
Parent terms: is a embryonic heart tube morphogenesis; part of determination of heart left/right asymmetry
Child terms with annotated genes: cell migration involved in heart jogging (1)
